positive regulation of transcription elongation by RNA polymerase I
Saccharomyces cerevisiae S288C, Gene Ontology annotations

Any process that activates or increases the frequency, rate or extent of transcription elongation from RNA polymerase I promoter.

Identifier: GO:2001209
Synonyms: positive regulation of RNA elongation from Pol I promoter; positive regulation of transcription elongation from RNA polymerase I promoter
Parent terms: is a positive regulation of DNA-templated transcription, elongation; is a positive regulation of transcription by RNA polymerase I; is a regulation of transcription elongation by RNA polymerase I
Regulates: positively regulates transcription elongation by RNA polymerase I
Aspect: biological process
Evidence codes: IDA direct assay; IMP mutant phenotype

Genes annotated directly (10):
- THO2 (Tho2p): involved in, IMP PMID:26663077
- CDC73 (Cdc73p): involved in, IDA PMID:20299458
- BUD27 (prefoldin-like protein): acts upstream of or within, IMP PMID:32503921
- CTR9 (Ctr9p): involved in, IDA PMID:20299458
- RTF1 (RNA polymerase-associated protein): involved in, IDA PMID:20299458
- SPT5 (transcription elongation factor SPT5): involved in, IMP PMID:21467039
- HPR1 (Hpr1p): involved in, IMP PMID:26663077
- SPT4 (transcription elongation factor SPT4): involved in, IMP PMID:16908835
- PAF1 (Paf1p): involved in, IDA PMID:20299458
- LEO1 (Paf1-complex subunit LEO1): involved in, IDA PMID:20299458
